Organism: Homo sapiens
Source: miEAA, miRTarBase mature

microRNAs (11):
- hsa-miR-128-3p
- hsa-miR-26b-5p
- hsa-miR-5580-3p
- hsa-miR-216a-3p
- hsa-miR-187-5p
- hsa-miR-222-3p
- hsa-miR-548v
- hsa-miR-944
- hsa-miR-3144-3p
- hsa-miR-221-3p
- hsa-miR-3681-3p

microRNA set: TSPAN13
